Fnr+NarLP iModulon
Escherichia coli K-12 MG1655, iModulonDB, dataset precise815

Regulator: Fnr and NarP and NarL
Category: Nitrogen Metabolism
Overlap with the known regulon: precision 96%, recall 63%
Method: independent component analysis of an RNA expression compendium
Expression variance explained: 0.59%

Member genes:
- narJ (b1226): nitrate reductase 1 molybdenum cofactor assembly chaperone [Energy production and conversion]
- ccmH (b2194): holocytochrome c synthetase - thiol:disulfide oxidoreductase CcmH [Inorganic ion transport and metabolism]
- ccmG (b2195): holocytochrome c synthetase - thiol:disulfide oxidoreductase CcmG [Post-translational modification, protein turnover,and chaperones]
- ccmF (b2196): holocytochrome c synthetase membrane subunit CcmF [Post-translational modification, protein turnover,and chaperones]
- ccmE (b2197): periplasmic heme chaperone [Post-translational modification, protein turnover,and chaperones]
- ccmD (b2198): heme trafficking system membrane protein CcmD [Intracellular trafficking, secretion, and vesicular transport]
- ccmC (b2199): heme trafficking system membrane protein CcmC [Intracellular trafficking, secretion, and vesicular transport]
- ccmB (b2200): heme trafficking system membrane protein CcmB [Post-translational modification, protein turnover,and chaperones]
- ccmA (b2201): heme trafficking system ATP-binding protein [Post-translational modification, protein turnover,and chaperones]
- napC (b2202): periplasmic nitrate reductase cytochrome c protein [Energy production and conversion]
- napB (b2203): periplasmic nitrate reductase cytochrome c550 protein [Energy production and conversion]
- napH (b2204): ferredoxin-type protein NapH [Energy production and conversion]
- napG (b2205): ferredoxin-type protein NapG [Energy production and conversion]
- napA (b2206): periplasmic nitrate reductase subunit NapA [Energy production and conversion]
- napD (b2207): NapA signal peptide-binding chaperone NapD [Inorganic ion transport and metabolism]
- napF (b2208): ferredoxin-type protein [Energy production and conversion]
- nirB (b3365): nitrite reductase catalytic subunit NirB [Energy production and conversion]
- nirD (b3366): nitrite reductase subunit NirD [Inorganic ion transport and metabolism]
- nirC (b3367): nitrite transporter NirC [Inorganic ion transport and metabolism]
- nrfA (b4070): cytochrome c552 nitrite reductase [Energy production and conversion]
- nrfB (b4071): periplasmic nitrite reductase penta-heme c-type cytochrome [Energy production and conversion]
- nrfC (b4072): putative menaquinol-cytochrome c reductase 4Fe-4S subunit [Energy production and conversion]
- nrfD (b4073): putative menaquinol-cytochrome c reductase subunit NrfD [Inorganic ion transport and metabolism]
